Organism: Drosophila melanogaster
Source: Gene Ontology annotations
Aspect: molecular function
Evidence codes: IBA biological aspect of ancestor; IDA direct assay; IMP mutant phenotype

Genes annotated directly (3):
- Toll-7 (Toll-7): enables, IMP PMID:23892553
- kek6 (kekkon 6): enables, IDA (has input spz5) PMID:28846707; IBA
- Toll-6 (Toll-6): enables, IMP PMID:23892553

GO term: neurotrophin receptor activity
Combining with a neurotrophin, any of a family of growth factors that prevent apoptosis in neurons and promote nerve growth, and transmitting the signal to initiate a change in cell activity.
Identifier: GO:0005030
Parent terms: is a signaling receptor activity
